vascular endothelial growth factor receptor 3 binding
Mus musculus, Gene Ontology annotations

Binding to a vascular endothelial growth factor receptor 3.

Identifier: GO:0043185
Synonyms: fms-like-tyrosine kinase (Flt)-4 binding; VEGF receptor 3 binding; VEGFR 3 binding
Parent terms: is a vascular endothelial growth factor receptor binding
Aspect: molecular function
Evidence codes: IBA biological aspect of ancestor; IDA direct assay; IEA electronic annotation; IPI physical interaction; ISO sequence orthology

Genes annotated directly (2):
- Vegfc (vascular endothelial growth factor C): enables, IPI with UniProtKB:P35916 PMID:9012504; IPI with Flt4 (has input Flt4) PMID:9247316; IBA; ISO; 1 more
- Vegfd (vascular endothelial growth factor D): enables, IDA PMID:11279005
